Organism: Xenopus tropicalis
Source: Alliance of Genome Resources disease annotations
Evidence codes: IEA electronic annotation

Associated genes (6):
- cripto.2 (EGF-CFC family member gene 2): implicated via orthology, IEA based on Cfc1 (Mmu)
- dvl2 (dishevelled segment polarity protein 2): implicated via orthology, IEA based on Dvl2 (Mmu)
- hspg2 (heparan sulfate proteoglycan 2): implicated via orthology, IEA based on Hspg2 (Mmu)
- med13l (mediator complex subunit 13-like): implicated via orthology, IEA based on MED13L (Hsa)
- mthfr (methylenetetrahydrofolate reductase (NAD(P)H)): implicated via orthology, IEA based on MTHFR (Hsa)
- slc19a1 (solute carrier family 19 (folate transporter), member 1): implicated via orthology, IEA based on SLC19A1 (Hsa)

Further genes annotated to more specific terms (4):
ece1, gdf1, gdf3, isl1

Disease: dextro-looped transposition of the great arteries
A congenital heart disease characterized by complete inversion of the great vessels where the aorta incorrectly arises from the right ventricle and the pulmonary artery incorrectly arises from the left ventricle.
Identifier: DOID:0060770
Synonyms: congenitally uncorrected transposition of the great arteries; congenitally uncorrected transposition of the great vessels; dextro-looped transposition of the great arteries 1; D-TGA; DTGA1; great arteries transposition
Parent terms: is a congenital heart disease
Child terms with annotated genes: multiple types of congenital heart defects 6 (2); double outlet right ventricle (3)
